DALFAMPRIDINE
Homo sapiens, Harmonizome dataset DGIdb Drug Targets 2026

Link: https://dgidb.org/results?searchType=drug&searchTerms=DALFAMPRIDINE
Set type: drug
Association: protein-drug associations by data aggregation and curation
Measurement: association by data aggregation

Genes (44):
SLC22A2, KCNJ13, KCND1, KCNA1, KCNB2, KCNH7, KCNC3, KCNH4, KCND2, KCNC4, KCNG1, KCNG2, KCNG3, KCNG4, KCNC1, KCNV1, KCNS3, KCNS2, KCNS1, KCNF1, KCNA10, KCNV2, KCNH3, KCNA4, KCNC2,
KCNH8, KCND3, KCNH5, KCNH6, KCNA6, KCNA7, KCNA2, KCNB1, KCNA5, KCNA3, KCNQ3, KCNH1, KCNQ5, KCNQ4, KCNQ2, CALCA, KCNQ1, KCNH2, CYP2D6
